GO term: glycine:2-oxoglutarate transaminase activity
Species: Aspergillus nidulans FGSC A4
Database: Gene Ontology annotations
Description: Catalysis of the reaction: glycine + 2-oxoglutarate = glyoxylate + L-glutamate.
Identifier: GO:0047958
Synonyms: glutamate-glyoxylate transaminase activity; glycine:2-oxoglutarate aminotransferase activity; L-glutamate:glyoxylate aminotransferase activity
Parent terms: is a amino acid transaminase activity
Aspect: molecular function
Evidence codes: IEA electronic annotation

Genes annotated directly (1):
- ANIA_01923 (putative alanine aminotransferase): enables, IEA
